# oxidative stress resistance: decreased (methylglyoxal)

Organism: Candida albicans SC5314
Source: Candida Genome Database phenotype annotations

Genes whose perturbation gives this phenotype (1):
- CCP1 (cytochrome-c peroxidase): null, homozygous diploid, classical genetics PMID:29031807

Parent terms: is a oxidative stress resistance: decreased
